Relations of Homo sapiens CDK2AP2 in MSigDB transcription factor motif sets, through Pathway Commons

CDK2AP2 has its expression controlled by ATF2; CREB1; CRX; DBP; E4F1; ETS2; MAZ; MYOD1; NRF1; PITX2; RFX1; TCF3; ZEB1.